Relations of Homo sapiens THNSL2 in curated interaction databases, through Pathway Commons

THNSL2 interacts with ARPC3 (IntAct/HPRD) [PMID 16169070]; PCNA (IntAct) [PMID 26030842]; ZBTB16 (IntAct/BioGRID/HPRD) [PMID 16169070].